Organism: Homo sapiens
Source: Enrichr library PFOCR Pathways 2023
Set type: genes read from a pathway figure of a published paper
Resource: https://pfocr.wikipathways.org/

Genes (9):
- C1QC (complement C1q C chain)
- ITGB3 (integrin subunit beta 3)
- ITGAX (integrin subunit alpha X)
- C4A (complement C4A (Chido/Rodgers blood group))
- ITGAM (integrin subunit alpha M)
- GC (GC vitamin D binding protein)
- ITGB2 (integrin subunit beta 2)
- TLR2 (toll like receptor 2)
- C4B (complement C4B (Chido/Rodgers blood group))

Gene list: PMC4237952 F4
Study: PMC4237952
